Set: GOBP_NEGATIVE_REGULATION_OF_STEROID_METABOLIC_PROCESS
Species: Mus musculus
Database: MSigDB 2026.2.Mm, GO biological process
Description: negative regulation of steroid metabolic process
Exact source: GO:0045939

Members (29):
Abca2, Apoe, Atp1a1, Bmp2, Bmp5, Ch25h, Chlsn, Dkk3, Dkkl1, Erlin1, Erlin2, Fancd2os, Fgf15, Gfi1, Ggcx, Hrh1, Idi2, Insig1, Insig2, Malrd1, Marchf6, Nfkb1, Nr0b1, Pde8b, Prox1,
Rest, Snai1, Snai2, Wnt4
